Set: fscn1
Species: Homo sapiens
Database: Harmonizome dataset GeneRIF Biological Term Annotations
Description: fascin actin-bundling protein 1. This gene encodes a member of the fascin family of actin-binding proteins. Fascin proteins organize F-actin into parallel bundles, and are required for the formation of actin-based cellular protrusions. The encoded protein plays a critical role in cell migration, motility, adhesion and cellular interactions. Expression of this gene is known to be regulated by several microRNAs, and overexpression of this gene may play a role in the metastasis of multiple types of cancer by increasing cell motility. Expression of this gene is also a marker for Reed-Sternberg cells in Hodgkin's lymphoma. A pseudogene of this gene is located on the long arm of chromosome 15. [provided by RefSeq, Sep 2011] (NCBI Entrez Gene Database, 6624)
Set type: biological term
Association: gene-biological term associations from literature-supported statements describing functions of genes
Measurement: association by literature curation

Genes (10):
AHR, CREB1, CREBBP, FSCN1, HGF, MIR143, MIR145, MIR451A, MMP14, PRKAA1
